Relations of Homo sapiens NKX3-1 in MSigDB transcription factor motif sets, through Pathway Commons

NKX3-1 has its expression controlled by KLF12; TCF3.